Organism: Danio rerio
Source: Alliance of Genome Resources disease annotations
Evidence codes: IEA electronic annotation

Associated genes (1):
- tti2 (TELO2 interacting protein 2): implicated via orthology, IEA based on TTI2 (Hsa)

Disease: autosomal recessive intellectual developmental disorder 39
An autosomal recessive intellectual developmental disorder that has material basis in homozygous mutation in the TTI2 gene on chromosome 8p12.
Identifier: DOID:0081204
Synonyms: Mental Retardation, Autosomal Recessive 39; MRT39; SEVERE INTELLECTUAL DISABILITY-SHORT STATURE-BEHAVIORAL ABNORMALITIES-FACIAL DYSMORPHISM SYNDROME; TTI2-RELATED CONDITION
Parent terms: is a autosomal recessive intellectual developmental disorder
